Organism: Mus musculus
Source: Mouse Genome Informatics, Mammalian Phenotype annotations of single-gene genotypes

Genes whose perturbation gives this phenotype (2):
- Fbn1 (fibrillin 1): Fbn1<tm1Lper>/Fbn1<+> PMID:21152435
- Nos2 (nitric oxide synthase 2, inducible): Nos2<tm1Lau>/Nos2<tm1Lau> PMID:11504701

Further genes annotated to more specific terms (3):
Hoxa5, Lox, Nkx2-1

Phenotype: abnormal respiratory bronchiole morphology
any structural anomaly of the smallest bronchioles, which connect the terminal bronchioles to alveolar ducts and have alveoli rising from their walls
Identifier: MP:0004389
Parent terms: is a abnormal pulmonary acinus morphology
Child terms with annotated genes: abnormal branching involved in respiratory bronchiole morphogenesis (3)
